TINAZOLINE
Homo sapiens, Probes & Drugs

Targets (6):
- ADRA1A (adrenoceptor alpha 1A): cellular pActivity 8.52
- ADRA2A (adrenoceptor alpha 2A): biochemical pActivity 8.01
- HTR1A (5-hydroxytryptamine receptor 1A): biochemical pActivity 6.72
- MAOA (monoamine oxidase A): biochemical pActivity 4.8
- PGR (progesterone receptor): biochemical pActivity 4.62
- SLC6A2 (solute carrier family 6 member 2): biochemical pActivity 5.25
